# Mixed phenotype acute leukemia

Organism: Homo sapiens
Source: Enrichr library DisGeNET
Set type: genes associated with a disease
Resource: https://www.disgenet.org

Genes (18):
ABL1 ADAMTS2 BCR CD34 EP300 ERCC1 IGH JAK1 KAT6A KMT2A MLLT1 MLLT10 MOGS NCOA2 OPN1SW P2RY8 TRBV20OR9-2 WT1
